Organism: Homo sapiens
Source: Enrichr library DisGeNET
Set type: genes associated with a disease
Resource: https://www.disgenet.org

Genes (67):
CHN1, A2ML1, CPLX1, RRAS, RAB3GAP1, GDF3, NSD2, PTPN11, WASHC5, PHF8, LZTR1, SOS2, NANS, NRAS, UBE2A, PEPD, RAD21, LETM1, ZDHHC15, XYLT2, EFNB1, IRX5, NIPBL, KCNJ8, GDF6,
NF1, TBX15, CCDC22, ACTB, FGFRL1, KMT2A, ACTG1, RPS6KA3, RAB3GAP2, ALDOA, SOS1, B3GAT3, MAP2K2, NOTCH3, SRCAP, RAF1, MYO18B, GNE, ANKRD11, SMC1A, KRAS, SMC3, MAFB, RASA2, SHOC2,
TFAP2A, TMCO1, SPRED1, MEOX1, COL25A1, SETD5, MAP2K1, HDAC8, CTBP1, KAT6B, CHST3, EP300, BRAF, NELFA, RIT1, ABCC9, CREBBP

Gene list: Low posterior hairline
